Organism: Mus musculus
Source: Alliance of Genome Resources disease annotations
Evidence codes: IEA electronic annotation

Associated genes (1):
- Fgfr2 (fibroblast growth factor receptor 2): implicated via orthology, IEA based on FGFR2 (Hsa)

Disease: ulcer of lower limbs
A chronic ulcer of skin where the ulcer is not a decubitus ulcer.
Identifier: DOID:8529
Synonyms: Ulcer of ankle; Ulcer of calf; Ulcer of heel and midfoot; Ulcer of thigh
Parent terms: is a chronic ulcer of skin
